lymphatic malformation 10
Homo sapiens, GenCC gene-disease validity submissions

Identifier: MONDO:0023662

Genes (1):
- ANGPT2 (angiopoietin 2): limited (unknown, Labcorp Genetics (formerly Invitae)) PMID:32908006; strong (semidominant, PanelApp Australia) PMID:32908006 PMID:34876502
